venous blood vessel morphogenesis
Xenopus tropicalis, Gene Ontology annotations

The process in which the anatomical structures of venous blood vessels are generated and organized. Veins are blood vessels that transport blood from the body and its organs to the heart.

Identifier: GO:0048845
Synonyms: venous morphogenesis
Parent terms: is a blood vessel morphogenesis; part of venous blood vessel development
Aspect: biological process
Evidence codes: IEA electronic annotation

Genes annotated directly (1):
- ccbe1 (collagen and calcium binding EGF domains 1): acts upstream of or within, IEA
